retinitis pigmentosa 10
Xenopus tropicalis, Alliance of Genome Resources disease annotations

A retinitis pigmentosa that has material basis in mutation in the IMPDH1 gene on chromosome 7q32.

Identifier: DOID:0110388
Synonyms: RP10
Parent terms: is a autosomal dominant disease; is a retinitis pigmentosa
Evidence codes: IEA electronic annotation

Associated genes (1):
- impdh1 (inosine monophosphate dehydrogenase 1): implicated via orthology, IEA based on IMPDH1 (Hsa)
